GeneRIF Biological Term Annotations
Organism: Homo sapiens
Source: Harmonizome
Statements describing functions of genes distilled from biomedical publications

CIITA, HLA-DRA, MYO18B, NCOA3, PSMC5 (sug1)
CLDN5, FADS1, MTTP, SPARC (linolenic)
FLNA, GH1, IGF1, PDE11A, PRKAR1A, SSTR2 (somatotrophs)
CDH1, IL6, TLR9 (piibs)
ALB, ARHGDIA, KCNJ3, KCNK3, KCNK9 (halothane; A haloalkane comprising ethane having three flouro substituents at the 1-position as well as bromo- and chloro substituents at the 2-position. (Chemical Entities of Biological Interest Ontology, CHEBI_5615))
AASDH, PTPA, PRKCD, RPS3 (nonribosomal)
MAPKAPK2, PTX3, SHC1 (p66shca)
CYP2E1, DBH, FOXO1 (disulfiram; An organic disulfide that is 1,1'-[disulfanediylbis(carbonothioylimino)]diethane substituted by ethyl groups at the N atom. An EC 1.2.1.3 [aldehyde dehydrogenase (NAD+)] inhibitor, it is used as an alcohol deterrent. (Chemical Entities of Biological Interest Ontology, CHEBI_4659))
KIT, KITLG (skit)
AGR2, CD68, ERBB2, NFKB1, NR0B2, PCSK1 (fibrolamellar)
SLC1A1, SLC5A2 (aminoaciduria; An increased concentration of an amino acid in the urine. (Human Phenotype Ontology, HP_0003355))
BAK1, BCL2 (s70a)
APOBEC3G, BST2, RNASEL, XPR1 (xmrv)
FTL, HFE, NOS2 (metacarpophalangeal)
HBB, HPFH2 (senegal)
MAP3K2, MIR17, MIR20A (mir1720a)
EGFR, MIR34A, MMP7 (mirna34)
F2, LIMK1, PROC (e18)
FGFR3, IRS1 (td2)
NDC80, NUF2, SPC24, SPC25 (spc25; SPC25, NDC80 kinetochore complex component. This gene encodes a protein that may be involved in kinetochore-microtubule interaction and spindle checkpoint activity. [provided by RefSeq, Jul 2008] (NCBI Entrez Gene Database, 57405))
CHD7, PROK2, PROKR2 (anosmia; An inability to perceive odors. This is a general term describing inability to smell arising in any part of the process of smelling from absorption of odorants into the nasal mucous overlying the olfactory epithelium, diffusion to the cilia, binding to olfactory receptor sites, generation of action potentials in olfactory neurons, and perception of a smell. (Human Phenotype Ontology, HP_0000458))
IL1B, NFKB1 (ph5ch8)
DUOX1, MMP7, TLR2 (tracheobronchial)
AIM2, NLRP3, TLR2, TNFRSF11B, TNFSF11 (supragingival)
CALCR, CRP, VDR (calculi)
FGF4, KIT, PDGFRA, SHH (foregut; 1: The anterior part of the embryonic alimentary canal of a vertebrate from which the pharynx, lungs, esophagus, stomach, liver, pancreas, and duodenum develop. 2: The first part of the alimentary canal of an arthropod or annelid, which includes the buccal cavity, esophagus, crop, and gizzard. (BRENDA Tissue and Enzyme Source Ontology, BTO_0000507))
AGPS, GNPAT, PEX7 (rhizomelic)
NAA11, OSBPL9 (nalpha)
HIF1A, PGGT1B (ggti)
CCL2, CCL3, CCL5, VASP (pge1)
